Gene list: Cristae formation
Species: Homo sapiens
Database: Harmonizome dataset Reactome Pathways 2024
Description: The assembly of cristae, the inwards folds of the inner mitochondrial membrane. (Gene Ontology, GO_0042407)
Link: https://reactome.org/PathwayBrowser/#/R-HSA-8949613
Set type: pathway
Association: protein-pathway associations from curated pathways
Measurement: association by literature curation

Genes (31):
APOO, APOOL, ATP5F1A, ATP5F1B, ATP5F1C, ATP5F1D, ATP5F1E, ATP5MC1, ATP5MC2, ATP5MC3, ATP5ME, ATP5MF, ATP5MG, ATP5MJ, ATP5MK, ATP5PB, ATP5PD, ATP5PF, ATP5PO, CHCHD3, CHCHD6, DMAC2L, DNAJC11, HSPA9, IMMT,
MICOS10, MICOS13, MTX1, MTX2, SAMM50, TMEM11
